# dyslipidemias

Organism: Homo sapiens
Source: Harmonizome dataset GAD Gene-Disease Associations
Set type: disease
Association: gene-disease associations curated from genetic association studies
Measurement: genetic association by data aggregation from genome-wide association and other genetic association studies

Genes (13):
- APOA5 (apolipoprotein A5)
- LPL (lipoprotein lipase)
- APOE (apolipoprotein E)
- CYP3A4 (cytochrome P450 family 3 subfamily A member 4)
- ACAT2 (acetyl-CoA acetyltransferase 2)
- OSBPL10 (oxysterol binding protein like 10)
- HMGCR (3-hydroxy-3-methylglutaryl-CoA reductase)
- LDLR (low density lipoprotein receptor)
- FABP2 (fatty acid binding protein 2)
- APOC3 (apolipoprotein C3)
- APOA1 (apolipoprotein A1)
- PPARG (peroxisome proliferator activated receptor gamma)
- LIPC (lipase C, hepatic type)
